Compound: PD144649
Species: Homo sapiens
Database: Probes & Drugs

Targets (8):
- BAZ2A (bromodomain adjacent to zinc finger domain 2A): biochemical pActivity 5.0
- BRD2 (bromodomain containing 2): biochemical pActivity 7.85
- BRD3 (bromodomain containing 3): biochemical pActivity 7.46
- BRD4 (bromodomain containing 4): biochemical pActivity 7.62; cellular pActivity 7.29
- BRDT (bromodomain testis associated): biochemical pActivity 6.96
- BRWD1 (bromodomain and WD repeat domain containing 1): biochemical pActivity 5.0
- CREBBP (CREB binding lysine acetyltransferase): biochemical pActivity 6.0
- SMARCA2 (SWI/SNF related BAF chromatin remodeling complex subunit ATPase 2): biochemical pActivity 6.0
